Organism: Macaca mulatta
Source: Gene Ontology annotations
Aspect: biological process
Evidence codes: IBA biological aspect of ancestor; IEA electronic annotation

Genes annotated directly (3):
- LOC720399: involved in, IBA; IEA
- HSD17B8 (hydroxysteroid 17-beta dehydrogenase 8): involved in, IBA; IEA
- HSD17B1 (hydroxysteroid 17-beta dehydrogenase 1): involved in, IBA; IEA

Genes annotated directly: involved in, IEA (6):
- CYP19A1 (cytochrome P450 family 19 subfamily A member 1)
- HSD17B6 (hydroxysteroid 17-beta dehydrogenase 6)
- HSD17B2 (hydroxysteroid 17-beta dehydrogenase 2)
- HSD17B12 (hydroxysteroid 17-beta dehydrogenase 12)
- HSD17B7 (hydroxysteroid 17-beta dehydrogenase 7)
- RDH8 (retinol dehydrogenase 8)

GO term: estrogen biosynthetic process
The chemical reactions and pathways resulting in the formation of estrogens, C18 steroid hormones that can stimulate the development of female sexual characteristics. Also found in plants.
Identifier: GO:0006703
Synonyms: estrogen anabolism; estrogen biosynthesis; estrogen formation; estrogen synthesis; oestrogen biosynthesis; oestrogen biosynthetic process
Parent terms: is a estrogen metabolic process; is a hormone biosynthetic process; is a steroid hormone biosynthetic process
